Organism: Candida albicans SC5314
Source: Gene Ontology annotations
Aspect: biological process
Evidence codes: IBA biological aspect of ancestor; IEA electronic annotation; IMP mutant phenotype; NAS non-traceable author statement

Genes annotated directly (4):
- SSQ1: acts upstream of or within, IMP PMID:28163187 | involved in, IBA
- ISU1 (iron-binding protein): acts upstream of or within, NAS PMID:15387822
- CAALFM_C200810CA (uncharacterized protein): acts upstream of or within, IEA | involved in, IBA
- CAALFM_CR07670WA (uncharacterized protein): acts upstream of or within, IEA

Genes annotated directly: involved in, IBA (11):
DRE2, NBP35, SSC1, ISA1, SPL1, ISA2, YFH1, NAR1, CAALFM_C209670CA, CAALFM_C502730CA, CAALFM_C405820WA

Further genes annotated to more specific terms (3):
CAALFM_C107630WA, CAALFM_C113790CA, CAALFM_C200290WA

GO term: iron-sulfur cluster assembly
The incorporation of iron and exogenous sulfur into a metallo-sulfur cluster.
Identifier: GO:0016226
Synonyms: iron-sulphur cluster assembly
Parent terms: is a metallo-sulfur cluster assembly
Child terms with annotated genes: iron incorporation into metallo-sulfur cluster (1); [2Fe-2S] cluster assembly (3); [4Fe-4S] cluster assembly (1)
